# protein prenylation (GO:0018342)

Organism: Caenorhabditis elegans
Source: WormEnrichr library Coexpression Predicted GO Biological Process 2018
Set type: genes predicted for the term from their co-expression with genes already linked to it

Genes (129):
F56F11.4, tsen-54, cec-3, spsb-2, dhfr-1, aos-1, mom-2, pir-1, tdpt-1, bub-3, wht-2, wapl-1, ari-1.2, rpb-7, nfyc-1, rnp-1, sws-1, cdk-1, madf-8, tut-2, ctf-8, gst-44, mig-32, pqn-51, npp-18,
gtf-2H2C, fem-3, E02H4.6, otub-1, pos-1, rfc-3, pafo-1, rbm-22, ztf-8, C24F3.2, ccnk-1, mig-5, exo-1, rsa-1, daf-18, cks-1, vps-29, fbxl-2, gut-2, ztf-3, taf-11.3, xpo-2, cyb-1, pbs-7, skpt-1,
cfim-1, pgm-3, cic-1, ate-1, lin-65, cpsf-4, pdr-1, rad-51, ekl-1, memb-1, sam-4, evl-18, lcmt-1, pir-2, apc-10, dvc-1, air-1, ubc-9, pbs-2, C27F2.10, pbs-5, nyn-2, leo-1, pen-2, let-49,
mvb-12, rbbp-5, oma-1, rpn-7, raga-1, F52B11.2, arv-1, dscc-1, snpc-1.1, hel-1, pigv-1, ran-1, swd-2.2, rpt-2, gphr-1, prps-1, ubc-18, tbp-1, taf-10, act-2, gtf-2F2, Y57E12AL.6, lin-37, T12C9.7, cyy-1,
rpn-6.1, sna-1, age-1, frh-1, lag-1, zhit-1, usp-46, gna-2, ify-1, rib-2, let-70, mrg-1, bath-41, npp-16, mdt-18, mek-1, tbg-1, mdt-20, cyn-15, prp-18, R05D3.8, inx-14, cogc-8, blos-4, ssup-72,
syp-3, gen-1, pie-1, mei-1
